Organism: Homo sapiens
Source: CellMarker 2.0
Tissue: Undefined
Condition: Undefined

Marker genes (10):
- ME1 (malic enzyme 1): experiment (PMID 32849590)
- NCR3 (natural cytotoxicity triggering receptor 3): experiment (PMID 32849590)
- TMIGD2 (transmembrane and immunoglobulin domain containing 2): experiment (PMID 32849590)
- ZBTB16 (zinc finger and BTB domain containing 16): experiment (PMID 32849590)
- RORC (RAR related orphan receptor C): experiment (PMID 32849590)
- TLE1 (TLE family member 1, transcriptional corepressor): experiment (PMID 32849590)
- SLC4A10 (solute carrier family 4 member 10): experiment (PMID 32849590)
- COLQ (collagen like tail subunit of asymmetric acetylcholinesterase): experiment (PMID 32849590)
- IL23R (interleukin 23 receptor): experiment (PMID 32849590)
- KLRB1 (killer cell lectin like receptor B1): experiment (PMID 32849590)

Cell type: Mucosa-associated invariant T (MAIT) cell, Undefined, Undefined
Cell Ontology: CL:0000940
Papers: Leveraging Public Single-Cell and Bulk Transcriptomic Datasets to Delineate MAIT Cell Roles and Phenotypic Characteristics in Human Malignancies. Frontiers in immunology 2020 (PMID 32849590)
